# TG(16:0/22:2(13Z,16Z)/22:5(7Z,10Z,13Z,16Z,19Z))

Organism: Homo sapiens
Source: Harmonizome dataset HMDB Metabolites of Enzymes
Set type: metabolite
Association: protein-metabolite associations by manual literature curation
Measurement: association by literature curation

Genes (34):
- LIPA (lipase A, lysosomal acid type)
- CD36 (CD36 molecule (CD36 blood group))
- CETP (cholesteryl ester transfer protein)
- PNLIP (pancreatic lipase)
- MTTP (microsomal triglyceride transfer protein)
- CES1 (carboxylesterase 1)
- PNLIPRP1 (pancreatic lipase related protein 1)
- SLC27A1 (solute carrier family 27 member 1)
- APOB (apolipoprotein B)
- CPT2 (carnitine palmitoyltransferase 2)
- APOA4 (apolipoprotein A4)
- LIPF (lipase F, gastric type)
- CPT1A (carnitine palmitoyltransferase 1A)
- P4HB (prolyl 4-hydroxylase subunit beta)
- PNPLA4 (patatin like domain 4, phospholipase and triacylglycerol lipase)
- LPL (lipoprotein lipase)
- APOA1 (apolipoprotein A1)
- MGLL (monoglyceride lipase)
- PNPLA3 (patatin like domain 3, 1-acylglycerol-3-phosphate O-acyltransferase)
- LIPC (lipase C, hepatic type)
- CPT1B (carnitine palmitoyltransferase 1B)
- CEL (carboxyl ester lipase)
- DGAT1 (diacylglycerol O-acyltransferase 1)
- PLB1 (phospholipase B1)
- APOC3 (apolipoprotein C3)
- MOGAT1 (monoacylglycerol O-acyltransferase 1)
- PNLIPRP2 (pancreatic lipase related protein 2 (gene/pseudogene))
- MOGAT2 (monoacylglycerol O-acyltransferase 2)
- APOA5 (apolipoprotein A5)
- APOE (apolipoprotein E)
- MOGAT3 (monoacylglycerol O-acyltransferase 3)
- LIPE (lipase E, hormone sensitive type)
- LIPG (lipase G, endothelial type)
- DGAT2 (diacylglycerol O-acyltransferase 2)

Link: http://www.hmdb.ca/metabolites/HMDB44414
